# Reperfusion Injury

Organism: Rattus norvegicus
Source: miEAA, miRWalk Diseases mature

microRNAs (2):
rno-miR-1-3p, rno-miR-21-5p
